Organism: Homo sapiens
Source: ChEA3 tissue library, urinary
Content: genes co-expressed with the factor in samples of this tissue

Co-expressed genes (300):
SUV39H2, MSH6, BLM, ZBTB39, CCNT1, NUP50, CRKL, SRPK1, SIX1, SCML2, POLR1B, SOCS4, RLIM, ANAPC1, XPO5, STIL, NUP58, ZBTB33, CEP85, ZNF749, ELAVL2, RAD1, HEATR6, NUP155, CHML,
CCP110, USP37, FANCD2, NAA15, TAF4B, TCERG1, NAA25, ZBED4, WDR3, DEPDC1, CCDC117, FIGNL1, ZNF473, ZNF280C, PPM1E, DDIAS, TOPBP1, GPR63, MCM8, NUP153, NUP205, KPNB1, DNA2, ARL5B, METTL2A,
LIN28B, DIS3, TAF5, GMPS, GREB1L, NKRF, MCM10, PIGW, RAD18, TMEM170B, HMGXB4, ZNF530, RBM12, ZNF317, TMPO, EXO1, SNRNP48, CDC7, UTP20, IGF2BP1, CLSPN, GNL2, INTS7, LINC02693, ZBTB24,
POLR3A, SLF1, NDC1, PM20D2, DCP2, TAF2, TTK, KRR1, USP1, HASPIN, SUPT16H, SF3B3, CCSAP, TOP3A, ZNF286A, ZNF146, LSM11, HBS1L, RNF138, SPEN, CCDC138, KIF14, LIG3, ZNF507, GTF3C4,
ZNF398, WDR76, BEND4, RP6-24A23.6, CNOT9, SLC35F1, NOL11, CHD8, EXOC8, KIF11, SASS6, PIP5K1A, XPO1, NCAPD3, CAD, ACVR2B, FANCM, NOC3L, RFC5, KLHL11, POLE, KIF18A, BRIP1, GTSE1, FBXO5,
TSR1, SDE2, HIC2, CENPI, SMC4, TTI1, GINS1, SIMC1, RNGTT, UTP15, SRSF1, HSF2, WDHD1, DDX20, NCAPG, UBA2, TXLNG, WDR62, TTF2, UHRF1, ZSCAN12, CKAP5, CEP72, PHF6, TOP2A,
SPRTN, KNL1, TICRR, PPAT, DDX52, ORC1, KIF23, TIPIN, NPTX1, MCM4, HAUS6, KIF7, WRAP73, ERCC6L, DNMT1, FBXO45, TRIM36, ADNP2, RBL1, FANCI, DTL, DPF1, ACACA, NCR3LG1, PLAGL2,
MCM3, MASTL, GTF2H3, KLHL23, POLE2, ATAD2, ZNF74, CTPS1, EDRF1, NOM1, PANK3, BEND3, ESPL1, CHEK1, ENAH, SLC25A19, VHL, G2E3, DHX8, CPSF2, TASOR2, AUNIP, KBTBD6, AARS2, PLK4,
MED12L, HOMER1, RAB39A, CCNJ, DDX55, TCOF1, IARS1, SLAIN1, POLA1, ANAPC7, SKP2, DDX21, OTUD3, BUB1, BORA, EFTUD2, TBC1D31, ZMYM1, G3BP1, CHRNA3, RPRD1A, SMG8, PFAS, NEMP1, CDC6,
ZFP64, NOP2, RCC2, PLEKHA8, DHX33, GPR180, NONO, SELENOI, HROB, XRCC3, MAD2L1, EXOSC10, MRPS30, COIL, PRPF40A, RFC3, RHOQP1, RPF2, SMIM13, CHAF1A, KIF15, IRS4, WDCP, ARHGAP11A, ESCO2,
NCAPH, RPAP3, DDX12P, IPO5, TIMELESS, TEX10, ZNF92, MCM2, CCDC28A-AS1, FAXC, TRIM9, TMEM74, RAD51AP1, ZNF887P, CBX2, ZNF724, MCMBP, NUP160, GTF3C3, RCC1, XPOT, SGTB, NSD2, KIF2A, KDM1A,
KIF4A, WDR33, SYNCRIP, MIS12, UBE2O, EME1, FANCA, THAP12, CCDC77, RBM26, CSE1L, BUB3, AIRIM, SUZ12, TRMT5, GEMIN5, HEATR1, CKAP2, ERCC3, RAD54L, INCENP, WDR43, POLR1A, PRKDC, CCDC15

Transcription factor: SIX4 (SIX homeobox 4)
